# translation (GO:0006412)

Organism: Mus musculus
Source: miEAA, GO Annotations indirect mature

microRNAs (121):
mmu-let-7b-5p mmu-miR-101a-3p mmu-miR-1187 mmu-miR-1192 mmu-miR-1195 mmu-miR-129-1-3p mmu-miR-129-2-3p mmu-miR-129-5p mmu-miR-132-3p mmu-miR-136-5p mmu-miR-139-5p mmu-miR-148a-3p mmu-miR-148b-3p mmu-miR-149-5p mmu-miR-150-5p mmu-miR-152-3p mmu-miR-155-5p mmu-miR-17-5p mmu-miR-181a-5p mmu-miR-182-5p mmu-miR-1839-5p mmu-miR-185-5p mmu-miR-188-5p mmu-miR-1897-3p mmu-miR-1897-5p
mmu-miR-190a-5p mmu-miR-1912-3p mmu-miR-1933-3p mmu-miR-194-5p mmu-miR-1946a mmu-miR-1960 mmu-miR-1964-5p mmu-miR-196a-5p mmu-miR-196b-5p mmu-miR-199a-3p mmu-miR-204-5p mmu-miR-205-5p mmu-miR-211-5p mmu-miR-214-3p mmu-miR-217-5p mmu-miR-223-3p mmu-miR-24-3p mmu-miR-297a-5p mmu-miR-297b-5p mmu-miR-297c-5p mmu-miR-298-5p mmu-miR-29b-1-5p mmu-miR-3064-5p mmu-miR-3066-5p mmu-miR-3082-5p
mmu-miR-3085-3p mmu-miR-3087-3p mmu-miR-3088-3p mmu-miR-3089-5p mmu-miR-3090-3p mmu-miR-3098-3p mmu-miR-30a-5p mmu-miR-30c-5p mmu-miR-3102-3p mmu-miR-3108-5p mmu-miR-3110-5p mmu-miR-324-3p mmu-miR-329-3p mmu-miR-331-5p mmu-miR-340-5p mmu-miR-342-5p mmu-miR-344d-3p mmu-miR-344e-3p mmu-miR-3470a mmu-miR-3470b mmu-miR-3473a mmu-miR-362-3p mmu-miR-363-5p mmu-miR-410-3p mmu-miR-432
mmu-miR-433-3p mmu-miR-434-3p mmu-miR-453 mmu-miR-455-3p mmu-miR-466a-5p mmu-miR-466e-5p mmu-miR-466f-3p mmu-miR-466g mmu-miR-466i-3p mmu-miR-466m-3p mmu-miR-466o-3p mmu-miR-466p-5p mmu-miR-466q mmu-miR-467f mmu-miR-470-5p mmu-miR-484 mmu-miR-495-3p mmu-miR-509-3p mmu-miR-509-5p mmu-miR-5101 mmu-miR-5113 mmu-miR-5114 mmu-miR-5123 mmu-miR-5125 mmu-miR-5127
mmu-miR-5128 mmu-miR-5135 mmu-miR-665-3p mmu-miR-669c-3p mmu-miR-669f-3p mmu-miR-673-5p mmu-miR-683 mmu-miR-694 mmu-miR-709 mmu-miR-712-5p mmu-miR-742-3p mmu-miR-743b-5p mmu-miR-759 mmu-miR-7a-5p mmu-miR-804 mmu-miR-873a-5p mmu-miR-877-5p mmu-miR-881-3p mmu-miR-882 mmu-miR-883a-5p mmu-miR-9-5p
